# SRCAP (Snf2 related CREBBP activator protein)

Organism: Homo sapiens
Source: ChEA3 tissue library, other lower GI
Content: genes co-expressed with the factor in samples of this tissue

Co-expressed genes (300):
KMT2D, ANKRD52, ZC3H7B, LARP1, POM121, ATXN2L, NDST1, GANAB, LDB1, AGRN, DVL3, PRRC2B, SF3A1, PRRC2A, ZMIZ1, RAI1, NCSTN, DAG1, CNOT12, MAML1, BCL9L, CASC3, KDM5C, MAU2, RUSF1,
PRPF8, TTYH3, TCAF1P1, GPR107, ACLY, PCNX3, GCN1, SEC24C, BRPF3, MEGF8, EP400, GNB1, CTDSP2, ZNF384, TM9SF4, ERGIC1, ACTG1, ADD1, LASP1, ABL1, PI4KA, ARID1A, EEF2, ELF4, CHTF8,
TEX261, QRICH1, RGP1, HCFC1, SUPT6H, MAP4, MLLT1, SNRNP200, SKI, GSE1, PTPRS, PBX2, LAMP1, PABPC1, RP11-45M22.4, DAB2IP, MAST2, SNX33, TSSK5P, TMEM184B, EIF4G1, DIDO1, RP11-350J20.9, NOMO1, SENP3,
SREBF2, ARHGEF11, RAVER1, PIGS, FYCO1, ZNF592, RP11-958N24.1, UBE2Q1, UBAP2L, PYGO2, RAB5B, TRRAP, TGOLN2, POM121C, HNRNPUL2-BSCL2, UBE2Z, SEC16A, HDLBP, ARHGEF17, SMG7, SMARCD1, ZBTB4, MTSS2, ARHGAP35, RAB7A,
HNRNPL, SETD1B, MYH9, SRPRA, SELENON, TRIM8, SMCR8, RPL23AP42, TFDP1, RBM15B, SH3PXD2A, CALCOCO1, EIF2AK1, ADGRA2, FAM168B, MMP14, DDB1, MEIS3P2, LRP1, CREBBP, KHSRP, ARF3, NYAP1, PIEZO1, COL6A1,
EPB41L1, TAOK2, OR13E1P, GBF1, USP22, USP19, VCL, SBF1, MINK1, UBA1, KDM2A, CPSF7, DLST, COPA, TNRC18, COPG1, MBD1, LLGL1, BRD1, APP, DHX38, H6PD, PLXNA1, SH3BP4, SAP130,
TRPC4AP, CCAR2, RP11-690I21.1, AC009336.19, IP6K1, DCAF7, ARCN1, SLC35E2B, PHC1P1, TBC1D2B, FKBP9, ABCA2, PIK3R2, ZNF646, SPTAN1, TRAPPC14, TSNARE1, NCOA5, POLR2A, SLC39A7, RIPPLY1, KIRREL1, JADE2, COL4A2, SH2B2,
MEF2D, MORC2, EP300, BCL2L2, PTGFRN, SNX19, PNMA1, GNA12, NCOR2, TNS3, HDGF, PHF2, IGF2R, TEKTIP1, ATN1, TBC1D20, PLXNB2, REPIN1, HIRA, ISY1-RAB43, VEGFA, STK35, TFE3, ZNF687, COL5A1,
DOCK6, APH1A, GJD3, STAT5B, ANKFY1, PTTG1IP, GORASP2, TENT4A, RAPGEF1, GALNT2, CAD, BLTP2, EPHB4, CHD3, FAM168A, ARHGEF7, CEP170B, ARAP1, ADAR, MTCL2, FLII, NDST2, WDR1, CTTN, TNS1,
ANKHD1-EIF4EBP3, CRTC3, PIP5K1C, ACIN1, SMG5, NUMA1, TMEM94, GTPBP2, ZCCHC14, UBN1, TBC1D9B, CIZ1, TPP1, SCAP, MGAT5, ADGRB2, AFAP1, CALML6, INPPL1, ESYT1, AC093162.5, ATP8B2, MFN2, MPRIP, SLC41A1,
TLR9, MTOR, ARHGAP23, PRR12, ST6GALNAC4P1, PLCG1, MSN, CLPTM1, CASKIN1, RNF44, PATL1, CRAMP1, CH17-431G21.1, WDR6, DAZAP2, LAMB2, CICP3, RP11-1212A22.1, FBRS, RHOA, RTL6, OBSCN, MFAP4, MTX1LP, STK40,
CTC-281F24.5, S100A5, ITPR3, NEO1, SUN1, AMOTL2, PKD1P1, NFE2L1, ABCC1, DHCR24, B4GALT1, DCAF8, DNAJC11, CACNA1H, PKD1, KDM3B, NONO, NYNRIN, SZRD1, AGPAT1, FAM219A, XPO7, LENG8, NCOA6, AC006449.1
